Organism: Homo sapiens
Source: Harmonizome dataset TargetScan Predicted Conserved microRNA Targets
Set type: microRNA
Association: target gene-microRNA associations predicted using conserved miRNA seed sequences
Measurement: association by computational motif search

Genes (217):
PIBF1, STK38L, STMN2, TBC1D14, TPM4, DMD, GDA, CHGA, FSTL1, LSM3, CST9, PKHD1, SNX1, RANBP2, EYA3, TEX15, ADAM12, VEPH1, SLC35F1, CDH8, ANKFY1, NOVA2, SMAD7, PPIL6, TENM2,
ARPC2, GNS, GMPR2, TET3, PRM1, ARIH2, NR3C1, EHF, NYAP1, ARL8A, DNM1L, SF3B3, NME7, KCNN4, BAZ2A, EPHA8, DLG2, TM9SF4, CSNK1G1, ABHD4, PRRT4, MLLT1, CYP2B6, UBE2W, ASB11,
ARL1, SLC35A4, TMIGD1, CDC25A, NFYB, AHCYL2, MCRS1, ILKAP, RABL3, TIMP2, DNAJB12, XTBD1, TRAPPC8, OTUD5, GOLGA2, MEF2A, NAV1, CABP1, FBXW10B, NSG2, PCNX1, TENM4, MYL3, RICTOR, ANKRD13C,
RYBP, PDS5A, NAA15, CS, RASAL2, PCDHA8, PCDHA4, PCDHA5, PCDHA7, PCDHA2, PCDHA6, PCDHA9, PCDHA1, PCDHA13, PCDHA3, PCDHA10, FZD1, PCDHA11, PCDHAC1, PCDHAC2, PCDHA12, STAT3, UTP25, DLX6, TBC1D22B,
SLC37A3, LPCAT1, ADAM11, PPP1R7, ZNF280C, SLC30A6, GPT2, FRMD4A, CYTH3, MOSMO, MANF, PWWP2A, HTRA2, FIGNL2, SYT2, UBFD1, CEP350, ATP1B4, TLK2, ZMYM2, NALF2, ARNT, CLIP3, WIPF2, PLEKHA8,
CRISPLD1, SLC71A2, RANBP10, ESRP2, MAPKBP1, CD320, NKX3-2, CDC42BPB, CACNG8, TP53INP2, DESI2, ADGRL1, KDM6B, CDC42SE1, BTRC, RAB5B, MARCKS, SEC63, ARHGEF12, CHRD, TENT4B, SZRD1, ELAPOR1, TAF5L, PRRG4,
PHF8, LRRC14, DPY19L3, MEF2D, ESRRG, CDKN2B, PACSIN1, VWA3A, SHANK3, MYBL1, SREK1IP1, HIC2, FAXC, LIM2, ANKRD52, PAFAH1B2, POM121C, SF3A1, CDS2, POM121, TMEM201, GPRIN1, RIMS4, NUCKS1, CD34,
ZBTB42, FBXL19, BCL7A, STXBP5L, ZNF106, FBXO33, ACADSB, TK2, RC3H1, SLC2A1, GIMAP8, MAGOHB, ZMIZ1, STAT2, BBC3, POFUT1, NOVA1, TSC1, RNF125, KPNA6, TNNI1, STX1B, GUCD1, ZNF445, DCX,
KSR2, C3orf70, CLCN5, SPRED1, TENM1, PPP1R9A, ANK1, ERC1, DCLK1, ARL3, RIMBP2, CBL, SGPL1, RLIM, ZNF275, SRGAP3, TANC2

Gene set: hsa-miR-4433
Link: http://www.targetscan.org/cgi-bin/targetscan/vert_70/targetscan.cgi?mirg=hsa-miR-4433
